GO term: methyltransferase activity
Species: Schizosaccharomyces pombe
Database: Gene Ontology annotations
Description: Catalysis of the transfer of a methyl group to an acceptor molecule.
Identifier: GO:0008168
Parent terms: is a transferase activity, transferring one-carbon groups
Child terms with annotated genes: C-methyltransferase activity (7); N-methyltransferase activity (38); O-methyltransferase activity (13); S-methyltransferase activity (3); RNA methyltransferase activity (42); protein methyltransferase activity (33); S-adenosylmethionine-dependent methyltransferase activity (80); 5,10-methylenetetrahydrofolate-dependent methyltransferase activity (1)
Aspect: molecular function
Evidence codes: IBA biological aspect of ancestor; IDA direct assay; IEA electronic annotation

Genes annotated directly (2):
- trm11 (tRNA (guanine-N2-)-methyltransferase catalytic subunit Trm11): enables, IEA; IBA
- clr4 (histone lysine H3-K9 methyltransferase (Suv39) Clr4): enables, IDA PMID:10949293

Genes annotated directly: enables, IEA (33):
- spb1 (rRNA methyltransferase Spb1)
- erg6 (sterol 24-C-methyltransferase Erg6)
- met1 (uroporphyrin methyltransferase)
- nop2 (RNA methyltransferase Nop2)
- mtq2 (eRF1 methyltransferase Mtq2)
- ppm2 (tRNA methyltransferase Ppm2)
- ppm1 (leucine carboxyl methyltransferase Ppm1)
- mtl16 (methyltransferase Mtl16)
- SPOM_SPAC57A7.07C (homocysteine methyltransferase)
- pmt1 (DNA methyltransferase)
- mrm202 (2' O-ribose methyltransferase Mrm2-like protein)
- rcm1 (rRNA methyltransferase)
- trm402 (tRNA (cytosine-5-)-methyltransferase)
- trm401 (tRNA (cytosine-5-)-methyltransferase)
- cox1102 (rsm22-cox11 tandem protein cox1102)
- trm44 (tRNA (uracil-O(2)-)-methyltransferase)
- coq5 (C-methytransferase)
- skb1 (protein arginine N-methyltransferase Skb1)
- mtq1 (S-adenosylmethionine-dependent methyltransferase)
- cox1101 (rsm22-cox11 tandem protein cox1101)
- tae1 (AdoMet-dependent proline dimethyltransferase tae1)
- mrm1 (ribose methyltransferase)
- efm4 (methyltransferase Efm4)
- trm10 (tRNA m(1)G methyltransferase Trm10)
- bmc1 (Bin3 family regulator)
- mrm2 (2' O-ribose methyltransferase Mrm2)
- rrp8 (rRNA methyltransferase Rrp8)
- trm7 (tRNA 2'-O-ribose methyltransferase)
- trm13 (tRNA 2'-O-methyltransferase Trm13)
- tgs1 (RNA methyltransferase Tgs1)
- set2 (histone lysine H3-K36 methyltransferase Set2)
- fib1 (fibrillarin)
- dph5 (diphthine synthase Dph5)

Genes annotated directly: enables, IBA (11):
ime4, oms1, SPOM_SPAC17A5.05C, SPOM_SPAC1B3.06C, SPOM_SPAC25B8.09, SPOM_SPAC25B8.10, SPOM_SPAC750.03C, SPOM_SPAC977.03, SPOM_SPACUNK4.09, SPOM_SPBC1348.04, SPOM_SPCC70.08C

Further genes annotated to more specific terms (52):
cmt1, mam4, trm140, set1, set11, rmt2, cdh1, nnt1, rmt3, set5, set10, set9, trm1, trm141, SPOM_SPBC1778.07, trm5, trm12, SPOM_SPBC4.02C, set7, SPOM_SPBC8D2.16C, efm3, trm9, pcm2, hal3, trm8,
bud23, set6, SPOM_SPBC16C6.01C, trm2, mra1, rib2, mtf1, tyw3, efm2, egt1, cmt2, set13, set8, bmt2, cho2, coq3, cho1, pcm1, rmt1, SPOM_SPAC25A8.03C, trm61, efm6, met26, trm6, hen1,
bmt5, hpm1
